positive regulation of oxidative stress-induced intrinsic apoptotic signaling pathway
Sus scrofa, Gene Ontology annotations

Any process that activates or increases the frequency, rate or extent of an oxidative stress-induced intrinsic apoptotic signaling pathway.

Identifier: GO:1902177
Synonyms: positive regulation of intrinsic apoptotic signaling pathway in response to oxidative stress; up regulation of intrinsic apoptotic signaling pathway in response to oxidative stress; up-regulation of intrinsic apoptotic signaling pathway in response to oxidative stress; upregulation of intrinsic apoptotic signaling pathway in response to oxidative stress
Parent terms: is a regulation of oxidative stress-induced intrinsic apoptotic signaling pathway; is a positive regulation of intrinsic apoptotic signaling pathway
Regulates: positively regulates intrinsic apoptotic signaling pathway in response to oxidative stress
Child terms with annotated genes: positive regulation of oxidative stress-induced neuron intrinsic apoptotic signaling pathway (1)
Aspect: biological process
Evidence codes: IEA electronic annotation

Genes annotated directly (3):
- SFPQ (splicing factor proline and glutamine rich): involved in, IEA
- SOD1 (superoxide dismutase 1): involved in, IEA
- VNN1 (vanin 1): involved in, IEA

Further genes annotated to more specific terms (1):
- FBXW7 (F-box and WD repeat domain containing 7)
